Cell type: Regulatory T(Treg) cell, Liver, Hepatocellular Cancer
Species: Homo sapiens
Database: CellMarker 2.0
Cell Ontology: CL:0000815
Papers: A classification based on tumor budding and immune score for patients with hepatocellular carcinoma. Oncoimmunology 2020 (PMID 32002283)
Tissue: Liver
Condition: Hepatocellular Cancer

Marker genes (1):
- FOXP3 (forkhead box P3): experiment (PMID 32002283)
